# Cones, Eye

Organism: Mus musculus
Source: singleCellBase
Tissue: Eye

Markers, PMID 31260032 (4):
Gnb3, Thrb, Gngt2, Rxrg

Markers, PMID 32620864 (2):
Opn1sw, Gnat2

Subtypes: Cone photoreceptors
Papers: Identification of Genes With Enriched Expression in Early Developing Mouse Cone Photoreceptors | Comprehensive identification of mRNA isoforms reveals the diversity of neural cell-surface molecules with roles in retinal development and disease
